microRNA set: GOLGA2
Species: Homo sapiens
Database: miEAA, NPInter mature

microRNAs (9):
- hsa-miR-300
- hsa-miR-331-3p
- hsa-miR-338-3p
- hsa-miR-381-3p
- hsa-miR-4271
- hsa-miR-4308
- hsa-miR-466
- hsa-miR-615-3p
- hsa-miR-875-3p
